# cortisone reductase deficiency 1

Organism: Homo sapiens
Source: GenCC gene-disease validity submissions

Genes (1):
- H6PD (hexose-6-phosphate dehydrogenase/glucose 1-dehydrogenase): moderate (autosomal recessive, Ambry Genetics); strong (autosomal recessive, Labcorp Genetics (formerly Invitae)) PMID:242284 PMID:251462; strong (autosomal recessive, PanelApp Australia) PMID:18628520

Identifier: MONDO:0011503
